pancreas
Rattus norvegicus, TISSUES (Jensen lab), knowledge channel; confidence from 1 to 5

A large lobulated gland of vertebrates that secretes digestive enzymes and the hormones insulin and glucagon.

Identifier: BTO:0000988
Parent terms: is a digestive gland; is a viscus
Child terms with annotated genes: endocrine pancreas (7)
Aspect: BrendaTissueOBO

Genes annotated directly: confidence 4, UniProtKB-RC (27):
- Adcyap1r1 (ADCYAP receptor type I)
- Cckar (cholecystokinin A receptor)
- Cela1 (chymotrypsin like elastase 1)
- Chga (chromogranin A)
- Cpa2 (carboxypeptidase A2)
- Ctrc (chymotrypsin C)
- Dnajc3 (DnaJ heat shock protein family (Hsp40) member C3)
- Eef2 (eukaryotic translation elongation factor 2)
- Gck (glucokinase)
- Gdi1 (GDP dissociation inhibitor 1)
- Hoxa1 (homeobox A1)
- Mapk8ip1 (mitogen-activated protein kinase 8 interacting protein 1)
- Plk1 (polo-like kinase 1)
- Pnliprp2 (pancreatic lipase related protein 2)
- Prss3bl1 (protease, serine, 3B like 1)
- Psmd9 (proteasome 26S subunit, non-ATPase 9)
- Ptf1a (pancreas associated transcription factor 1a)
- Rab3d (RAB3D, member RAS oncogene family)
- Reg1a (regenerating family member 1 alpha)
- Reg3a (regenerating islet-derived 3 alpha)
- Rnase1 (ribonuclease A family member 1, pancreatic)
- Scgn (secretagogin, EF-hand calcium binding protein)
- Spink1 (serine peptidase inhibitor, Kazal type 1)
- Spink3
- Sst (somatostatin)
- Tmed10 (transmembrane p24 trafficking protein 10)
- Vmp1 (vacuole membrane protein 1)

Further genes annotated to more specific terms (7):
- Kcnj5 (potassium inwardly-rectifying channel, subfamily J, member 5)
- Abcc8 (ATP binding cassette subfamily C member 8)
- Kcnj11 (potassium inwardly-rectifying channel, subfamily J, member 11)
- P2rx4 (purinergic receptor P2X 4)
- Eif2ak3 (eukaryotic translation initiation factor 2 alpha kinase 3)
- Atp2b1 (ATPase plasma membrane Ca2+ transporting 1)
- Ryr2 (ryanodine receptor 2)
